NRF1 (nuclear respiratory factor 1)
Homo sapiens, TransmiR v3, literature

Activated microRNAs (2):
- hsa-mir-378a: human aortic smooth muscle cells, Luciferase reporter assay; PMID 32120345
- hsa-mir-140: MDA-MB-231;HEK-293T, Luciferase reporter assay; PMID 31138773
